# Mature medullary thymic epithelial cell, Epithelium

Organism: Homo sapiens
Source: CellMarker 2.0
Tissue: Epithelium
Condition: normal

Marker genes (9):
- AIRE (autoimmune regulator): experiment (PMID 31657037)
- CD80 (CD80 molecule): experiment (PMID 31657037)
- CD86 (CD86 molecule): experiment (PMID 31657037)
- GP2 (glycoprotein 2): experiment (PMID 31657037)
- Itga6 (CD49f): review (PMID 31657037)
- Ly6a (Sca‐1): review (PMID 31657037)
- PGE: experiment (PMID 31657037)
- TRGs: experiment (PMID 31657037)
- TSPAN8 (tetraspanin 8): experiment (PMID 31657037)

Papers: Biologically indeterminate yet ordered promiscuous gene expression in single medullary thymic epithelial cells. The EMBO journal 2019 (PMID 31657037)
